microRNA set: Myocardial reperfusion injury
Species: Homo sapiens
Database: miEAA, MNDR precursor

microRNAs (411):
hsa-let-7b, hsa-let-7c, hsa-let-7d, hsa-let-7e, hsa-let-7g, hsa-let-7i, hsa-mir-100, hsa-mir-106a, hsa-mir-106b, hsa-mir-107, hsa-mir-10a, hsa-mir-10b, hsa-mir-1179, hsa-mir-1180, hsa-mir-1181, hsa-mir-1183, hsa-mir-1202, hsa-mir-1207, hsa-mir-122, hsa-mir-1224, hsa-mir-1227, hsa-mir-1228, hsa-mir-1229, hsa-mir-1231, hsa-mir-1234,
hsa-mir-1236, hsa-mir-1245a, hsa-mir-1245b, hsa-mir-1246, hsa-mir-1247, hsa-mir-1249, hsa-mir-1256, hsa-mir-1258, hsa-mir-125a, hsa-mir-126, hsa-mir-1260a, hsa-mir-1266, hsa-mir-127, hsa-mir-1271, hsa-mir-1273c, hsa-mir-1275, hsa-mir-1286, hsa-mir-1287, hsa-mir-1290, hsa-mir-1293, hsa-mir-1296, hsa-mir-1297, hsa-mir-1299, hsa-mir-1301, hsa-mir-1303,
hsa-mir-1305, hsa-mir-130a, hsa-mir-130b, hsa-mir-132, hsa-mir-1322, hsa-mir-1323, hsa-mir-133b, hsa-mir-134, hsa-mir-135b, hsa-mir-136, hsa-mir-137, hsa-mir-139, hsa-mir-140, hsa-mir-141, hsa-mir-142, hsa-mir-143, hsa-mir-144, hsa-mir-145, hsa-mir-1469, hsa-mir-146a, hsa-mir-146b, hsa-mir-1471, hsa-mir-147a, hsa-mir-147b, hsa-mir-148a,
hsa-mir-148b, hsa-mir-149, hsa-mir-150, hsa-mir-151a, hsa-mir-151b, hsa-mir-152, hsa-mir-154, hsa-mir-155, hsa-mir-15a, hsa-mir-15b, hsa-mir-17, hsa-mir-181c, hsa-mir-181d, hsa-mir-182, hsa-mir-1827, hsa-mir-183, hsa-mir-184, hsa-mir-185, hsa-mir-186, hsa-mir-187, hsa-mir-188, hsa-mir-18a, hsa-mir-18b, hsa-mir-1909, hsa-mir-190a,
hsa-mir-190b, hsa-mir-191, hsa-mir-1915, hsa-mir-192, hsa-mir-193a, hsa-mir-193b, hsa-mir-195, hsa-mir-196b, hsa-mir-197, hsa-mir-198, hsa-mir-199b, hsa-mir-19a, hsa-mir-200a, hsa-mir-200b, hsa-mir-200c, hsa-mir-202, hsa-mir-204, hsa-mir-205, hsa-mir-208b, hsa-mir-20a, hsa-mir-20b, hsa-mir-21, hsa-mir-210, hsa-mir-211, hsa-mir-2110,
hsa-mir-212, hsa-mir-214, hsa-mir-215, hsa-mir-216a, hsa-mir-216b, hsa-mir-217, hsa-mir-22, hsa-mir-221, hsa-mir-222, hsa-mir-223, hsa-mir-224, hsa-mir-2355, hsa-mir-23a, hsa-mir-23b, hsa-mir-25, hsa-mir-26b, hsa-mir-27a, hsa-mir-27b, hsa-mir-28, hsa-mir-2861, hsa-mir-296, hsa-mir-297, hsa-mir-298, hsa-mir-299, hsa-mir-29a,
hsa-mir-29c, hsa-mir-300, hsa-mir-301a, hsa-mir-301b, hsa-mir-302a, hsa-mir-302b, hsa-mir-302c, hsa-mir-302d, hsa-mir-302e, hsa-mir-302f, hsa-mir-30a, hsa-mir-30b, hsa-mir-30d, hsa-mir-30e, hsa-mir-31, hsa-mir-3148, hsa-mir-3151, hsa-mir-3163, hsa-mir-3186, hsa-mir-3196, hsa-mir-32, hsa-mir-320a, hsa-mir-320e, hsa-mir-323a, hsa-mir-323b,
hsa-mir-324, hsa-mir-325, hsa-mir-326, hsa-mir-328, hsa-mir-330, hsa-mir-331, hsa-mir-335, hsa-mir-337, hsa-mir-338, hsa-mir-339, hsa-mir-33a, hsa-mir-33b, hsa-mir-340, hsa-mir-342, hsa-mir-345, hsa-mir-346, hsa-mir-34a, hsa-mir-34b, hsa-mir-34c, hsa-mir-361, hsa-mir-362, hsa-mir-363, hsa-mir-365a, hsa-mir-365b, hsa-mir-367,
hsa-mir-369, hsa-mir-370, hsa-mir-371a, hsa-mir-372, hsa-mir-373, hsa-mir-374a, hsa-mir-374b, hsa-mir-375, hsa-mir-376c, hsa-mir-377, hsa-mir-378a, hsa-mir-378b, hsa-mir-378c, hsa-mir-378e, hsa-mir-378f, hsa-mir-378g, hsa-mir-378h, hsa-mir-378i, hsa-mir-379, hsa-mir-381, hsa-mir-382, hsa-mir-383, hsa-mir-3940, hsa-mir-409, hsa-mir-410,
hsa-mir-411, hsa-mir-421, hsa-mir-422a, hsa-mir-423, hsa-mir-424, hsa-mir-425, hsa-mir-4257, hsa-mir-429, hsa-mir-4306, hsa-mir-431, hsa-mir-432, hsa-mir-433, hsa-mir-448, hsa-mir-449a, hsa-mir-449b, hsa-mir-449c, hsa-mir-450b, hsa-mir-451a, hsa-mir-451b, hsa-mir-452, hsa-mir-454, hsa-mir-455, hsa-mir-483, hsa-mir-484, hsa-mir-485,
hsa-mir-487a, hsa-mir-487b, hsa-mir-488, hsa-mir-489, hsa-mir-490, hsa-mir-491, hsa-mir-492, hsa-mir-493, hsa-mir-494, hsa-mir-495, hsa-mir-497, hsa-mir-498, hsa-mir-499a, hsa-mir-499b, hsa-mir-500a, hsa-mir-500b, hsa-mir-501, hsa-mir-502, hsa-mir-503, hsa-mir-504, hsa-mir-505, hsa-mir-506, hsa-mir-507, hsa-mir-508, hsa-mir-510,
hsa-mir-511, hsa-mir-513b, hsa-mir-513c, hsa-mir-517a, hsa-mir-517c, hsa-mir-518b, hsa-mir-518c, hsa-mir-518e, hsa-mir-518f, hsa-mir-519b, hsa-mir-519c, hsa-mir-519d, hsa-mir-519e, hsa-mir-520a, hsa-mir-520b, hsa-mir-520c, hsa-mir-520d, hsa-mir-520e, hsa-mir-520f, hsa-mir-520g, hsa-mir-520h, hsa-mir-522, hsa-mir-523, hsa-mir-524, hsa-mir-525,
hsa-mir-526b, hsa-mir-527, hsa-mir-532, hsa-mir-539, hsa-mir-542, hsa-mir-544a, hsa-mir-544b, hsa-mir-545, hsa-mir-548b, hsa-mir-548c, hsa-mir-551a, hsa-mir-552, hsa-mir-557, hsa-mir-561, hsa-mir-564, hsa-mir-567, hsa-mir-569, hsa-mir-570, hsa-mir-571, hsa-mir-572, hsa-mir-574, hsa-mir-575, hsa-mir-577, hsa-mir-582, hsa-mir-583,
hsa-mir-584, hsa-mir-589, hsa-mir-590, hsa-mir-591, hsa-mir-592, hsa-mir-593, hsa-mir-595, hsa-mir-596, hsa-mir-598, hsa-mir-599, hsa-mir-600, hsa-mir-601, hsa-mir-602, hsa-mir-603, hsa-mir-605, hsa-mir-608, hsa-mir-610, hsa-mir-611, hsa-mir-612, hsa-mir-614, hsa-mir-615, hsa-mir-616, hsa-mir-617, hsa-mir-619, hsa-mir-621,
hsa-mir-622, hsa-mir-624, hsa-mir-625, hsa-mir-627, hsa-mir-628, hsa-mir-629, hsa-mir-630, hsa-mir-632, hsa-mir-633, hsa-mir-635, hsa-mir-636, hsa-mir-637, hsa-mir-638, hsa-mir-640, hsa-mir-641, hsa-mir-642a, hsa-mir-642b, hsa-mir-646, hsa-mir-647, hsa-mir-648, hsa-mir-650, hsa-mir-652, hsa-mir-654, hsa-mir-655, hsa-mir-657,
hsa-mir-658, hsa-mir-659, hsa-mir-660, hsa-mir-661, hsa-mir-662, hsa-mir-663a, hsa-mir-663b, hsa-mir-668, hsa-mir-671, hsa-mir-675, hsa-mir-708, hsa-mir-711, hsa-mir-718, hsa-mir-744, hsa-mir-758, hsa-mir-760, hsa-mir-765, hsa-mir-766, hsa-mir-767, hsa-mir-769, hsa-mir-873, hsa-mir-874, hsa-mir-885, hsa-mir-922, hsa-mir-92b,
hsa-mir-93, hsa-mir-933, hsa-mir-935, hsa-mir-938, hsa-mir-942, hsa-mir-944, hsa-mir-95, hsa-mir-96, hsa-mir-98, hsa-mir-99a, hsa-mir-99b
